# major depressive disorder

Organism: Rattus norvegicus
Source: PTMsigDB
Category: disease-associated sites curated by PhosphoSitePlus

Proteins with sites that go down (3):
- Mapk3 (mitogen activated protein kinase 3): T203 down; Y205 down; PMID 16959794
- Akt1 (AKT serine/threonine kinase 1): S473 down; PMID 16959794
- Mapk1 (mitogen activated protein kinase 1): T183 down; Y185 down; PMID 16959794
